Gene list: SK-HEP-1
Species: Homo sapiens
Database: Harmonizome dataset COSMIC Cell Line Gene CNV Profiles
Description: Human liver adenocarcinoma cell line; established from the ascites of a 52-year-old Caucasian man in 1971. (BRENDA Tissue and Enzyme Source Ontology, BTO_0003477)
Set type: cell line
Association: gene-cell line associations by copy number variation of gene across cell lines
Measurement: copy number variation by microarray

Low copy number (23):
- MIR4499 (microRNA 4499)
- XPO4 (exportin 4)
- EEF1AKMT1 (EEF1A lysine methyltransferase 1)
- IL17D (interleukin 17D)
- IFT88 (intraflagellar transport 88)
- CRYL1 (crystallin lambda 1)
- GJB2 (gap junction protein beta 2)
- GJB6 (gap junction protein beta 6)
- TPTE2 (transmembrane phosphoinositide 3-phosphatase and tensin homolog 2)
- LATS2 (large tumor suppressor kinase 2)
- TUBA3C (tubulin alpha 3c)
- RNU6-52P (RNA, U6 small nuclear 52, pseudogene)
- LINC00442 (long independently transcribed non-coding RNA 442)
- LINC00421 (long independently transcribed non-coding RNA 421)
- ZMYM5 (zinc finger MYM-type containing 5)
- MPHOSPH8 (M-phase phosphoprotein 8)
- GJA3 (gap junction protein alpha 3)
- ANKRD20A9P (ankyrin repeat domain 20 family member A9, pseudogene)
- ANKRD26P3 (ankyrin repeat domain 26 pseudogene 3)
- LINC00417 (long intergenic non-protein coding RNA 417)
- PSPC1 (paraspeckle component 1)
- ZMYM2 (zinc finger MYM-type containing 2)
- EEF1DP3 (eukaryotic translation elongation factor 1 delta pseudogene 3)
